ELF1 (Saccharomyces cerevisiae): relations recorded in curated interaction databases

ELF1 interacts with CCR4 (BioGRID) [PMID 29158339]; CCT6 (IntAct) [PMID 19536198]; CHD1 (IntAct) [PMID 16554755]; MLC1 (IntAct/BioGRID) [PMID 16554755]; NAB2 (BioGRID) [PMID 19840948]; NRG1 (IntAct) [PMID 16554755]; SEC63 (IntAct) [PMID 19536198]; SSA1 (IntAct) [PMID 19536198]; SSA2 (IntAct) [PMID 19536198]; TAF12 (IntAct/BioGRID) [PMID 21734642]; TAF5 (IntAct/BioGRID) [PMID 21734642]; TPK1 (BioGRID) [PMID 16319894].